Organism: Mus musculus
Source: TransmiR v3, ChIP-seq

Level 1: binding at a predicted promoter (141):
mmu-mir-101a, mmu-mir-101c, mmu-mir-103-1, mmu-mir-106b, mmu-mir-107, mmu-mir-1190, mmu-mir-12180, mmu-mir-12185, mmu-mir-12187, mmu-mir-12191, mmu-mir-12196, mmu-mir-12200, mmu-mir-12201, mmu-mir-12206, mmu-mir-1249, mmu-mir-126a, mmu-mir-132, mmu-mir-135b, mmu-mir-139, mmu-mir-142a, mmu-mir-144, mmu-mir-148b, mmu-mir-1903, mmu-mir-1907, mmu-mir-191,
mmu-mir-1932, mmu-mir-1941, mmu-mir-1942, mmu-mir-1945, mmu-mir-1962, mmu-mir-196b, mmu-mir-202, mmu-mir-212, mmu-mir-21a, mmu-mir-21c, mmu-mir-22, mmu-mir-23a, mmu-mir-23b, mmu-mir-24-1, mmu-mir-24-2, mmu-mir-25, mmu-mir-26b, mmu-mir-27a, mmu-mir-27b, mmu-mir-2861, mmu-mir-3074-1, mmu-mir-3074-2, mmu-mir-3088, mmu-mir-3100, mmu-mir-326,
mmu-mir-330, mmu-mir-338, mmu-mir-339, mmu-mir-345, mmu-mir-361, mmu-mir-3960, mmu-mir-425, mmu-mir-451a, mmu-mir-468, mmu-mir-496b, mmu-mir-504, mmu-mir-5103, mmu-mir-5106, mmu-mir-5119, mmu-mir-5123, mmu-mir-5135, mmu-mir-5615-1, mmu-mir-5615-2, mmu-mir-5623, mmu-mir-6236, mmu-mir-6366, mmu-mir-6367, mmu-mir-6374, mmu-mir-6376, mmu-mir-6402,
mmu-mir-6409, mmu-mir-6538, mmu-mir-6546, mmu-mir-688, mmu-mir-6910, mmu-mir-6912, mmu-mir-6913, mmu-mir-6917, mmu-mir-6921, mmu-mir-6922, mmu-mir-6924, mmu-mir-6928, mmu-mir-6936, mmu-mir-6939, mmu-mir-6961, mmu-mir-6964, mmu-mir-6973a, mmu-mir-6980, mmu-mir-6981, mmu-mir-7001, mmu-mir-7005, mmu-mir-7007, mmu-mir-7012, mmu-mir-7023, mmu-mir-7031,
mmu-mir-7047, mmu-mir-705, mmu-mir-7059, mmu-mir-7063, mmu-mir-7065, mmu-mir-7073, mmu-mir-7086, mmu-mir-7093, mmu-mir-7094-1, mmu-mir-7094-2, mmu-mir-7115, mmu-mir-7118, mmu-mir-7119, mmu-mir-7214, mmu-mir-7216, mmu-mir-7225, mmu-mir-7227, mmu-mir-7232, mmu-mir-7233, mmu-mir-7237, mmu-mir-760, mmu-mir-762, mmu-mir-7655, mmu-mir-7658, mmu-mir-7671,
mmu-mir-7686, mmu-mir-7687, mmu-mir-7b, mmu-mir-8090, mmu-mir-8095, mmu-mir-8096, mmu-mir-8105, mmu-mir-8107, mmu-mir-8109, mmu-mir-8113, mmu-mir-8115, mmu-mir-8116, mmu-mir-8120, mmu-mir-872, mmu-mir-874, mmu-mir-93

Level 2: binding at a promoter supported by high-throughput data (99):
- mmu-mir-148a
- mmu-mir-6999
- mmu-mir-5114
- mmu-mir-103-2
- mmu-mir-5122
- mmu-mir-1967
- mmu-mir-7026
- mmu-mir-7665
- mmu-mir-6907
- mmu-mir-3069
- mmu-mir-29b-2
- mmu-mir-6979
- mmu-mir-1958
- mmu-mir-3091
- mmu-mir-7058
- mmu-mir-5625
- mmu-mir-31
- mmu-mir-709
- mmu-mir-199b
- mmu-mir-6974
- mmu-mir-7049
- mmu-mir-223
- mmu-mir-7068
- mmu-mir-6903
- mmu-mir-7015
- mmu-mir-7029
- mmu-mir-5619
- mmu-mir-6967-1
- mmu-let-7d
- mmu-mir-6966
- mmu-mir-29c
- mmu-mir-6901
- mmu-mir-6418
- mmu-mir-7019
- mmu-mir-3098
- mmu-mir-6984
- mmu-mir-7652
- mmu-mir-7648
- mmu-mir-7235
- mmu-mir-146a
- mmu-mir-6371
- mmu-let-7a-1
- mmu-mir-3473g
- mmu-mir-3064
- mmu-mir-6958
- mmu-mir-7674
- mmu-mir-3077
- mmu-mir-5618
- mmu-mir-6933
- mmu-mir-6949
- mmu-mir-101b
- mmu-mir-6987
- mmu-mir-128-2
- mmu-mir-7663
- mmu-mir-6952
- mmu-mir-707
- mmu-mir-7079
- mmu-mir-7037
- mmu-mir-3068
- mmu-mir-1966
- mmu-mir-3112
- mmu-mir-1938
- mmu-mir-6919
- mmu-mir-7090
- mmu-mir-7032
- mmu-let-7f-1
- mmu-mir-33
- mmu-mir-1930
- mmu-mir-7024
- mmu-mir-1955
- mmu-mir-8108
- mmu-mir-1929
- mmu-mir-7053
- mmu-mir-8092
- mmu-mir-697
- mmu-mir-29a
- mmu-mir-692-1
- mmu-mir-5133
- mmu-mir-6989
- mmu-mir-664
- mmu-mir-5710
- mmu-mir-7020
- mmu-mir-7676-1
- mmu-mir-6957
- mmu-mir-6898
- mmu-mir-3473d
- mmu-mir-3473e
- mmu-mir-7676-2
- mmu-mir-7002
- mmu-mir-3154
- mmu-mir-6905
- mmu-mir-7011
- mmu-mir-5624
- mmu-mir-29b-1
- mmu-mir-6387
- mmu-mir-3084-1
- mmu-mir-7054
- mmu-mir-7042
- mmu-mir-1898

Transcription factor: Lmo2 (LIM domain only 2)
